GO term: mitochondrial matrix
Species: Sus scrofa
Database: Gene Ontology annotations
Description: The gel-like material, with considerable fine structure, that lies in the matrix space, or lumen, of a mitochondrion. It contains the enzymes of the tricarboxylic acid cycle and, in some organisms, the enzymes concerned with fatty acid oxidation.
Identifier: GO:0005759
Synonyms: mitochondrial lumen
Parent terms: is a intracellular organelle lumen; part of mitochondrion
Child terms with annotated genes: PAM complex, Tim23 associated import motor (8); gamma DNA polymerase complex (2); mitochondrial ribosome (68); mitochondrial endopeptidase Clp complex (1); mitochondrial fatty acid beta-oxidation multienzyme complex (2); mitochondrial processing peptidase complex (3); mitochondrial nucleoid (36)
Aspect: cellular component
Evidence codes: EXP inferred from experiment; IBA biological aspect of ancestor; IEA electronic annotation; ISS sequence or structural similarity; TAS traceable author statement

Genes annotated directly (19):
- PGK1 (phosphoglycerate kinase 1): located in, IEA; ISS
- CDK1 (cyclin dependent kinase 1): colocalizes with, IEA
- ANGEL2 (angel homolog 2): is active in, IBA; IEA
- NLN (neurolysin): is active in, IBA; IEA
- PDHA1 (pyruvate dehydrogenase E1 subunit alpha 1): located in, EXP PMID:227365; IEA; ISS | is active in, IBA
- METTL15 (methyltransferase like 15): is active in, IBA; IEA | located in, IEA
- ALKBH7 (alkB homolog 7): located in, IEA | part of, IEA
- FASTKD4 (FASTK mitochondrial RNA regulator 4): located in, IEA; ISS | is active in, IBA
- SPATA18 (spermatogenesis associated 18): is active in, IBA | located in, IEA; ISS
- CS (citrate synthase): is active in, IBA | located in, ISS; IEA
- FASTKD2 (FAST kinase domains 2): is active in, IBA; IEA | located in, IEA
- ABAT (4-aminobutyrate aminotransferase): is active in, IEA | located in, TAS PMID:6470007; IEA
- PTCD1 (pentatricopeptide repeat domain 1): is active in, IBA; IEA | located in, ISS; IEA
- OTC (ornithine transcarbamylase): located in, IEA; ISS
- MDH2 (malate dehydrogenase 2): is active in, IEA | located in, ISS; IEA
- MMUT (methylmalonyl-CoA mutase): located in, IEA; ISS
- SIRT3 (sirtuin 3): located in, IEA | part of, IEA
- FOXO3 (forkhead box O3): colocalizes with, IBA; IEA
- NRDC (nardilysin convertase): is active in, IBA; IEA

Genes annotated directly: located in, IEA (123):
- A0A287AD92
- A0A8W4F7Y6
- AADAT (aminoadipate aminotransferase)
- ABHD11 (abhydrolase domain containing 11)
- ACADSB (acyl-CoA dehydrogenase short/branched chain)
- ACOT11 (acyl-CoA thioesterase 11)
- ACOT13 (acyl-CoA thioesterase 13)
- ACSS1 (acyl-CoA synthetase short chain family member 1)
- ADHFE1 (alcohol dehydrogenase iron containing 1)
- ADPRS (ADP-ribosylserine hydrolase)
- ALAS2 (5'-aminolevulinate synthase 2)
- ALDH2 (aldehyde dehydrogenase 2 family member)
- ALDH4A1 (aldehyde dehydrogenase 4 family member A1)
- ATXN3 (ataxin 3)
- AURKAIP1 (aurora kinase A interacting protein 1)
- BCKDHA (branched chain keto acid dehydrogenase E1 subunit alpha)
- BCKDK (branched chain keto acid dehydrogenase kinase)
- BCL2L1 (BCL2 like 1)
- BDH1 (3-hydroxybutyrate dehydrogenase 1)
- BLOC1S1 (biogenesis of lysosomal organelles complex 1 subunit 1)
- C1QBP (complement C1q binding protein)
- CASQ1 (calsequestrin 1)
- CBR2 (carbonyl reductase 2)
- CBR4 (carbonyl reductase 4)
- CCAR2 (cell cycle and apoptosis regulator 2)
- CLPP (caseinolytic mitochondrial matrix peptidase proteolytic subunit)
- COQ5 (coenzyme Q5, methyltransferase)
- DAP3 (death associated protein 3)
- DARS2 (aspartyl-tRNA synthetase 2, mitochondrial)
- DHX30 (DExH-box helicase 30)
- DLAT (dihydrolipoamide S-acetyltransferase)
- DLD (dihydrolipoamide dehydrogenase)
- DNAJA3 (DnaJ heat shock protein family (Hsp40) member A3)
- EARS2 (glutamyl-tRNA synthetase 2, mitochondrial)
- ECI1 (enoyl-CoA delta isomerase 1)
- ETFA (electron transfer flavoprotein subunit alpha)
- FARS2 (phenylalanyl-tRNA synthetase 2, mitochondrial)
- FDX2 (ferredoxin 2)
- FLAD1 (flavin adenine dinucleotide synthetase 1)
- GFM1 (G elongation factor mitochondrial 1)
- GFM2 (GTP dependent ribosome recycling factor mitochondrial 2)
- GRPEL2 (GrpE like 2, mitochondrial)
- GRSF1 (G-rich RNA sequence binding factor 1)
- GTPBP10 (GTP binding protein 10)
- GUF1 (GTP binding elongation factor GUF1)
- HADH (hydroxyacyl-CoA dehydrogenase)
- HAGH (hydroxyacylglutathione hydrolase)
- HAX1 (HCLS1 associated protein X-1)
- HSD17B8 (hydroxysteroid 17-beta dehydrogenase 8)
- IARS2 (isoleucyl-tRNA synthetase 2, mitochondrial)
- LARS2 (leucyl-tRNA synthetase 2, mitochondrial)
- LRPPRC (leucine rich pentatricopeptide repeat containing)
- LRRK2 (leucine rich repeat kinase 2)
- MAIP1 (matrix AAA peptidase interacting protein 1)
- MARS2 (methionyl-tRNA synthetase 2, mitochondrial)
- MCAT (malonyl-CoA-acyl carrier protein transacylase)
- MCCC1 (methylcrotonyl-CoA carboxylase subunit 1)
- ME2 (malic enzyme 2)
- METTL17 (methyltransferase like 17)
- METTL4 (methyltransferase 4, N6-adenosine)
- MRM1 (mitochondrial rRNA methyltransferase 1)
- MRM2 (mitochondrial rRNA methyltransferase 2)
- MRPL12 (mitochondrial ribosomal protein L12)
- MRPL44 (mitochondrial ribosomal protein L44)
- MRPS15 (mitochondrial ribosomal protein S15)
- MTG1 (mitochondrial ribosome associated GTPase 1)
- MTG2 (mitochondrial ribosome associated GTPase 2)
- MTHFS (methenyltetrahydrofolate synthetase)
- MTIF2 (mitochondrial translational initiation factor 2)
- MTRES1 (mitochondrial transcription rescue factor 1)
- NADK2 (NAD kinase 2, mitochondrial)
- NARS2 (asparaginyl-tRNA synthetase 2, mitochondrial)
- NDUFA10 (NADH:ubiquinone oxidoreductase subunit A10)
- NDUFA9 (NADH:ubiquinone oxidoreductase subunit A9)
- NDUFAF8 (NADH:ubiquinone oxidoreductase complex assembly factor 8)
- NEURL4 (neuralized E3 ubiquitin protein ligase 4)
- NGRN (neugrin, neurite outgrowth associated)
- NIPSNAP2 (nipsnap homolog 2)
- NME4 (NME/NM23 nucleoside diphosphate kinase 4)
- NME6 (NME/NM23 nucleoside diphosphate kinase 6)
- NUBPL (NUBP iron-sulfur cluster assembly factor, mitochondrial)
- OGDHL (oxoglutarate dehydrogenase L)
- PARS2 (prolyl-tRNA synthetase 2, mitochondrial)
- PC (pyruvate carboxylase)
- PCCA (propionyl-CoA carboxylase subunit alpha)
- PDE12 (phosphodiesterase 12)
- PDHX (pyruvate dehydrogenase complex component X)
- PDK1 (pyruvate dehydrogenase kinase 1)
- PDK2 (pyruvate dehydrogenase kinase 2)
- PDK3 (pyruvate dehydrogenase kinase 3)
- PDK4 (pyruvate dehydrogenase kinase 4)
- PITRM1 (pitrilysin metallopeptidase 1)
- PMPCA (peptidase, mitochondrial processing subunit alpha)
- PMPCB (peptidase, mitochondrial processing subunit beta)
- PNPT1 (polyribonucleotide nucleotidyltransferase 1)
- POLDIP2 (DNA polymerase delta interacting protein 2)
- POLG (DNA polymerase gamma, catalytic subunit)
- POLG2 (DNA polymerase gamma 2, accessory subunit)
- PPM1K (protein phosphatase, Mg2+/Mn2+ dependent 1K)
- PPTC7 (protein phosphatase targeting COQ7)
- PYROXD2 (pyridine nucleotide-disulphide oxidoreductase domain 2)
- RCC1L (RCC1 like)
- REXO2 (RNA exonuclease 2)
- RPUSD3 (RNA pseudouridine synthase D3)
- RTN4IP1 (reticulon 4 interacting protein 1)
- SARS2 (seryl-tRNA synthetase 2, mitochondrial)
- SDHAF1 (succinate dehydrogenase complex assembly factor 1)
- SDHAF2 (succinate dehydrogenase complex assembly factor 2)
- SDHAF3 (succinate dehydrogenase complex assembly factor 3)
- SOD2 (superoxide dismutase 2)
- SUPV3L1 (Suv3 like RNA helicase)
- TARS2 (threonyl-tRNA synthetase 2, mitochondrial)
- TEFM (transcription elongation factor, mitochondrial)
- TFAM (transcription factor A, mitochondrial)
- TOP3A (DNA topoisomerase III alpha)
- TRAP1 (TNF receptor associated protein 1)
- TRMT2B (tRNA methyltransferase 2 homolog B)
- TRMT61B (tRNA methyltransferase 61B)
- TSFM (Ts translation elongation factor, mitochondrial)
- TST (thiosulfate sulfurtransferase)
- TTC5 (tetratricopeptide repeat domain 5)
- TUFM (Tu translation elongation factor, mitochondrial)
- TYMS (thymidylate synthetase)

Genes annotated directly: is active in, IBA (17):
A0A8D0YZP3, ACSM4, ACSM5, ANGEL1, BOLA3, DMGDH, EXD2, FASTKD1, FASTKD3, FASTKD5, HSPE1, ISCU, LOC100510957, MTERF1, MTERF2, TFB1M, UQCC2

Genes annotated directly: is active in, IEA (24):
SLIRP, SDHA, OGDH, TRMT10C, CDK5RAP1, ALDH1B1, ALDH7A1, ACAT1, ELAC2, ME3, GLS, MRM3, ALDH5A1, GADD45GIP1, COX10, FH, IVD, GPT2, PYCR2, DHTKD1, IDH3A, CPT2, ACO2, MYG1

Genes annotated directly: is active in, IEA | located in, IEA (23):
ALAS1, BCKDHB, DBT, GCDH, MTHFD2, GOT2, NIPSNAP1, ECHS1, FPGS, MTHFD1L, HSPA9, SUCLG2, SHMT2, SUCLA2, ALDH18A1, TMLHE, DLST, RPUSD4, PDSS1, PRORP, MCCC2, NMNAT3, MOCS1

Genes annotated directly: is active in, IBA | located in, IEA (25):
NAGS, CLPX, GLRX5, TFB2M, LONP1, TRMT5, LYRM7, ACSS3, AK3, HSPD1, ACSM3, SIRT5, ERAL1, ETFBKMT, SARDH, NSUN4, SIRT4, TRUB2, PDPR, MLYCD, WARS2, MIPEP, LACTB2, NSUN3, THEM5

Genes annotated directly: located in, ISS; IEA (11):
STAR, NGB, PCCB, TP53, ACADM, ATG4D, ETFB, ACADS, COASY, ACADL, FDX1

Further genes annotated to more specific terms (81):
- A0A5G2RDX8
- A0A8D0ZHN3
- A0A8W4F8N9
- A0A8W4FEF6
- A0A8W4FJQ4
- ATAD3A
- CHCHD1 (coiled-coil-helix-coiled-coil-helix domain containing 1)
- DDX28 (DEAD-box helicase 28)
- DNA2 (DNA replication helicase/nuclease 2)
- DNAJC15 (DnaJ heat shock protein family (Hsp40) member C15)
- DNAJC19 (DnaJ heat shock protein family (Hsp40) member C19)
- HADHA (hydroxyacyl-CoA dehydrogenase trifunctional multienzyme complex subunit alpha)
- HADHB (hydroxyacyl-CoA dehydrogenase trifunctional multienzyme complex subunit beta)
- HSD17B10 (hydroxysteroid 17-beta dehydrogenase 10)
- I3LDV8
- LOC100513346
- LOC102162472 (small ribosomal subunit protein uS12m)
- MRPL1 (mitochondrial ribosomal protein L1)
- MRPL10 (mitochondrial ribosomal protein L10)
- MRPL11 (mitochondrial ribosomal protein L11)
- MRPL13 (mitochondrial ribosomal protein L13)
- MRPL15 (mitochondrial ribosomal protein L15)
- MRPL16 (mitochondrial ribosomal protein L16)
- MRPL17 (mitochondrial ribosomal protein L17)
- MRPL18 (mitochondrial ribosomal protein L18)
- MRPL19 (mitochondrial ribosomal protein L19)
- MRPL2 (mitochondrial ribosomal protein L2)
- MRPL20 (mitochondrial ribosomal protein L20)
- MRPL22 (mitochondrial ribosomal protein L22)
- MRPL23 (mitochondrial ribosomal protein L23)
- MRPL24 (mitochondrial ribosomal protein L24)
- MRPL3 (mitochondrial ribosomal protein L3)
- MRPL30 (mitochondrial ribosomal protein L30)
- MRPL32 (mitochondrial ribosomal protein L32)
- MRPL33 (mitochondrial ribosomal protein L33)
- MRPL34 (mitochondrial ribosomal protein L34)
- MRPL36 (mitochondrial ribosomal protein L36)
- MRPL37 (mitochondrial ribosomal protein L37)
- MRPL38 (mitochondrial ribosomal protein L38)
- MRPL4 (mitochondrial ribosomal protein L4)
- MRPL40 (mitochondrial ribosomal protein L40)
- MRPL41 (mitochondrial ribosomal protein L41)
- MRPL42 (mitochondrial ribosomal protein L42)
- MRPL43 (mitochondrial ribosomal protein L43)
- MRPL46 (mitochondrial ribosomal protein L46)
- MRPL47 (mitochondrial ribosomal protein L47)
- MRPL48 (mitochondrial ribosomal protein L48)
- MRPL49 (mitochondrial ribosomal protein L49)
- MRPL50 (mitochondrial ribosomal protein L50)
- MRPL51 (mitochondrial ribosomal protein L51)
- MRPL52 (mitochondrial ribosomal protein L52)
- MRPL54 (mitochondrial ribosomal protein L54)
- MRPL55 (mitochondrial ribosomal protein L55)
- MRPL57 (mitochondrial ribosomal protein L57)
- MRPL58 (mitochondrial ribosomal protein L58)
- MRPL9 (mitochondrial ribosomal protein L9)
- MRPS10 (mitochondrial ribosomal protein S10)
- MRPS11 (mitochondrial ribosomal protein S11)
- MRPS14 (mitochondrial ribosomal protein S14)
- MRPS17 (mitochondrial ribosomal protein S17)
- MRPS18B (mitochondrial ribosomal protein S18B)
- MRPS18C (mitochondrial ribosomal protein S18C)
- MRPS2 (mitochondrial ribosomal protein S2)
- MRPS26 (mitochondrial ribosomal protein S26)
- MRPS27 (mitochondrial ribosomal protein S27)
- MRPS31 (mitochondrial ribosomal protein S31)
- MRPS34 (mitochondrial ribosomal protein S34)
- MRPS35 (mitochondrial ribosomal protein S35)
- MRPS5 (mitochondrial ribosomal protein S5)
- MRPS6 (mitochondrial ribosomal protein S6)
- MRPS7 (mitochondrial ribosomal protein S7)
- MRPS9 (mitochondrial ribosomal protein S9)
- MTNAP1 (mitochondrial nucleoid associated protein 1)
- POLQ (DNA polymerase theta)
- SLC25A5 (solute carrier family 25 member 5)
- SSBP1 (single stranded DNA binding protein 1)
- TERT (telomerase reverse transcriptase)
- TIMM44 (translocase of inner mitochondrial membrane 44)
- TOP1MT (DNA topoisomerase I mitochondrial)
- TWNK (twinkle mtDNA helicase)
- UQCRC1 (ubiquinol-cytochrome c reductase core protein 1)
